# SLX1A-SULT1A3

Organism: Homo sapiens
Source: Enrichr library lncHUB lncRNA Co-Expression
Set type: genes whose expression correlates most with the named gene across public RNA-seq samples
Resource: https://amp.pharm.mssm.edu/lnchub/

Genes (100):
BOLA2B C1orf159 PAM16 MRPS34 SLX1A ZDHHC12 SIRT6 REX1BD GFER ARRDC1 PYCARD MRPL23 RPUSD1 KMT5C TSEN54 COX5B PUSL1 SULT1A3 LSM7 BOLA2 TOR2A SGF29 ATP5F1D CLN3 CTU1
NDUFAB1 ADCK5 PGP RAD9A PSMB10 THOC6 NPIPB11 NTHL1 GALE TBL3 SLX1B YDJC TBC1D10B PRR14 PPP4C TEPSIN PUS1 CYBA ANTKMT TAFAZZIN ZNF787 ELOB PRR13 NOC4L CAPN15
CHTF18 FBXL6 ZNF688 DCTPP1 TRABD SCAND1 MRPL38 ROMO1 MCRIP2 BOLA2-SMG1P6 NAPRT AUP1 NAGPA STX4 COMTD1 MXD3 TUFM RPP21 C6orf136 POLRMT TMUB1 NT5C PPP1R35 PHKG2 TMEM160
HDHD3 ADAT3 SIRT7 BCL2L12 NSUN5 DAZAP1 MRPL12 AURKAIP1 COX6A1 IRF3 TRAPPC5 ZNF771 SULT1A4 CAPN10 RASSF7 INO80E METTL26 PRELID1 MUTYH PMM2 SIGIRR RNF126 TRIM39-RPP21 DGAT1 ALKBH6
